Organism: Homo sapiens
Source: Enrichr library CellMarker Augmented 2021
Set type: marker genes of a cell type
Resource: http://biocc.hrbmu.edu.cn/CellMarker/

Genes (101):
- ABI3 (ABI family member 3)
- ALOX5AP (arachidonate 5-lipoxygenase activating protein)
- APBB1IP (amyloid beta precursor protein binding family B member 1 interacting protein)
- APOL3 (apolipoprotein L3)
- ARHGAP25 (Rho GTPase activating protein 25)
- ARHGAP31 (Rho GTPase activating protein 31)
- ARHGDIB (Rho GDP dissociation inhibitor beta)
- ARHGEF6 (Rac/Cdc42 guanine nucleotide exchange factor 6)
- C3AR1 (complement C3a receptor 1)
- CASP1 (caspase 1)
- CD48 (CD48 molecule)
- CD53 (CD53 molecule)
- CD69 (CD69 molecule)
- CD74 (CD74 molecule)
- CD84 (CD84 molecule)
- CD93 (CD93 molecule)
- CELF2 (CUGBP Elav-like family member 2)
- CLEC2B (C-type lectin domain family 2 member B)
- CMAHP (cytidine monophospho-N-acetylneuraminic acid hydroxylase, pseudogene)
- CSF2RB (colony stimulating factor 2 receptor subunit beta)
- CYLD (CYLD lysine 63 deubiquitinase)
- CYTH4 (cytohesin 4)
- CYTIP (cytohesin 1 interacting protein)
- DOCK10 (dedicator of cytokinesis 10)
- DOCK2 (dedicator of cytokinesis 2)
- ELMO1 (engulfment and cell motility 1)
- ETS1 (ETS proto-oncogene 1, transcription factor)
- EVI2A (ecotropic viral integration site 2A)
- EVI2B (ecotropic viral integration site 2B)
- FGL2 (fibrinogen like 2)
- FLI1 (Fli-1 proto-oncogene, ETS transcription factor)
- FMNL3 (formin like 3)
- GAB3 (GRB2 associated binding protein 3)
- GBP1 (guanylate binding protein 1)
- GBP4 (guanylate binding protein 4)
- GIMAP1 (GTPase, IMAP family member 1)
- GIMAP4 (GTPase, IMAP family member 4)
- GIMAP5 (GTPase, IMAP family member 5)
- GIMAP6 (GTPase, IMAP family member 6)
- GIMAP7 (GTPase, IMAP family member 7)
- GIMAP8 (GTPase, IMAP family member 8)
- GMFG (glia maturation factor gamma)
- GNG2 (G protein subunit gamma 2)
- GPR183 (G protein-coupled receptor 183)
- GPR65 (G protein-coupled receptor 65)
- GRAP (GRB2 related adaptor protein)
- GVINP1 (GTPase, very large interferon inducible pseudogene 1)
- GYPC (glycophorin C (Gerbich blood group))
- HCLS1 (hematopoietic cell-specific Lyn substrate 1)
- HLA-DPA1 (major histocompatibility complex, class II, DP alpha 1)
- HLA-DPB1 (major histocompatibility complex, class II, DP beta 1)
- HLA-DRA (major histocompatibility complex, class II, DR alpha)
- ICAM2 (intercellular adhesion molecule 2)
- IFFO1 (intermediate filament family orphan 1)
- IFI16 (interferon gamma inducible protein 16)
- IKZF1 (IKAROS family zinc finger 1)
- IL10RA (interleukin 10 receptor subunit alpha)
- IL16 (interleukin 16)
- IL7R (interleukin 7 receptor)
- ITGA4 (integrin subunit alpha 4)
- LAPTM5 (lysosomal protein transmembrane 5)
- LCP2 (lymphocyte cytosolic protein 2)
- LSP1 (lymphocyte specific protein 1)
- MCAM (melanoma cell adhesion molecule)
- NCKAP1L (NCK associated protein 1 like)
- NLRC5 (NLR family CARD domain containing 5)
- NLRP1 (NLR family pyrin domain containing 1)
- PARVG (parvin gamma)
- PECAM1 (platelet and endothelial cell adhesion molecule 1)
- PIK3CG (phosphatidylinositol-4,5-bisphosphate 3-kinase catalytic subunit gamma)
- PLEK (pleckstrin)
- PPP1R16B (protein phosphatase 1 regulatory subunit 16B)
- PTPRC (protein tyrosine phosphatase receptor type C)
- RASAL3 (RAS protein activator like 3)
- RASGRP3 (RAS guanyl releasing protein 3)
- RCSD1 (RCSD domain containing 1)
- RFTN1 (raftlin, lipid raft linker 1)
- RGS1 (regulator of G protein signaling 1)
- S1PR1 (sphingosine-1-phosphate receptor 1)
- SAMD9L (sterile alpha motif domain containing 9 like)
- SAMSN1 (SAM domain, SH3 domain and nuclear localization signals 1)
- SASH3 (SAM and SH3 domain containing 3)
- SELPLG (selectin P ligand)
- SLA (Src like adaptor)
- SLAMF1 (signaling lymphocytic activation molecule family member 1)
- SLC9A9 (solute carrier family 9 member A9)
- SP140 (SP140 nuclear body protein)
- SRGN (serglycin)
- SYNE1 (spectrin repeat containing nuclear envelope protein 1)
- SYNE3 (spectrin repeat containing nuclear envelope family member 3)
- TAGAP (T cell activation RhoGTPase activating protein)
- TNFRSF1B (TNF receptor superfamily member 1B)
- TRAC (T cell receptor alpha constant)
- TRAF1 (TNF receptor associated factor 1)
- TRIM22 (tripartite motif containing 22)
- TRPV2 (transient receptor potential cation channel subfamily V member 2)
- UBA7 (ubiquitin like modifier activating enzyme 7)
- WDFY4 (WDFY family member 4)
- WIPF1 (WAS/WASL interacting protein family member 1)
- XAF1 (XIAP associated factor 1)
- ZEB2 (zinc finger E-box binding homeobox 2)

Set: Endothelial cell:Blood
